PE(16:1(9Z)/18:3(9Z,12Z,15Z))
Homo sapiens, Harmonizome dataset HMDB Metabolites of Enzymes

Link: http://www.hmdb.ca/metabolites/HMDB08963
Set type: metabolite
Association: protein-metabolite associations by manual literature curation
Measurement: association by literature curation

Genes (42):
SELENOI, PISD, ATP10D, PLSCR1, NAPEPLD, ATP11B, ATP8B2, PLD2, ABHD4, PLA2G6, PLA2G1B, PLA2G12B, PLA2G4B, PLSCR5, ATP10B, PLA2G10, PLA2G2D, PLD4, PLA2G4A, PLA2G2F, ATP10A, PLA2G3, PLSCR2, ATP8A2, ATP8B3,
PLTP, PLA2G5, PEBP4, PLA2G2E, PEBP1, ATP11A, PLD3, ATP8B1, PLSCR4, PEMT, ATP8B4, PLSCR3, ATP8A1, ATP11C, ATP9A, PLD1, CEPT1
